sex determination
Xenopus tropicalis, Gene Ontology annotations

Any process that establishes and transmits the specification of sexual status of an individual organism.

Identifier: GO:0007530
Parent terms: is a developmental process involved in reproduction
Aspect: biological process
Evidence codes: IBA biological aspect of ancestor; ISS sequence or structural similarity

Genes annotated directly (3):
- tcf21 (transcription factor 21): acts upstream of or within, ISS
- nr0b1 (nuclear receptor subfamily 0 group B member 1): involved in, IBA
- cited2 (Cbp/p300-interacting transactivator, with Glu/Asp rich carboxy-terminal domain, 2): involved in, IBA
